telomere maintenance (GO:0000723)
Homo sapiens, miEAA, GO Annotations indirect mature

microRNAs (932):
hsa-miR-5003-3p, hsa-miR-548am-5p, hsa-miR-1228-5p, hsa-miR-7111-5p, hsa-miR-5581-3p, hsa-miR-7153-3p, hsa-miR-3668, hsa-miR-1255b-5p, hsa-miR-3177-5p, hsa-miR-196a-3p, hsa-miR-4524b-5p, hsa-miR-941, hsa-miR-193a-3p, hsa-miR-590-3p, hsa-miR-96-5p, hsa-miR-548f-3p, hsa-miR-449c-5p, hsa-miR-147a, hsa-miR-3133, hsa-miR-4649-3p, hsa-miR-6878-5p, hsa-miR-8085, hsa-miR-132-3p, hsa-miR-195-5p, hsa-miR-498-5p,
hsa-miR-4709-3p, hsa-miR-487a-5p, hsa-miR-612, hsa-miR-1915-3p, hsa-miR-548o-3p, hsa-miR-1266-5p, hsa-miR-3184-5p, hsa-let-7a-5p, hsa-miR-4446-3p, hsa-miR-3188, hsa-miR-92a-2-5p, hsa-let-7d-5p, hsa-miR-140-5p, hsa-miR-548j-5p, hsa-miR-6759-3p, hsa-miR-2114-5p, hsa-miR-4295, hsa-miR-4697-3p, hsa-miR-766-5p, hsa-miR-548a-5p, hsa-miR-4524a-5p, hsa-miR-548g-5p, hsa-miR-548y, hsa-miR-5011-5p, hsa-miR-933,
hsa-miR-6793-3p, hsa-miR-4478, hsa-miR-190a-3p, hsa-miR-4436b-5p, hsa-miR-5582-5p, hsa-miR-550b-2-5p, hsa-miR-6787-5p, hsa-miR-610, hsa-miR-4513, hsa-miR-1908-5p, hsa-miR-129-2-3p, hsa-miR-548o-5p, hsa-miR-200b-3p, hsa-miR-6769a-5p, hsa-miR-654-5p, hsa-miR-548ay-5p, hsa-miR-28-3p, hsa-miR-372-3p, hsa-miR-485-5p, hsa-miR-4707-3p, hsa-miR-1233-5p, hsa-miR-4324, hsa-miR-124-3p, hsa-miR-143-3p, hsa-miR-542-3p,
hsa-miR-548aq-5p, hsa-miR-4511, hsa-miR-4680-5p, hsa-miR-196a-5p, hsa-miR-6747-5p, hsa-let-7f-1-3p, hsa-miR-4499, hsa-miR-1266-3p, hsa-miR-7702, hsa-miR-520e-3p, hsa-miR-574-5p, hsa-miR-6782-5p, hsa-miR-7703, hsa-miR-4778-5p, hsa-miR-4672, hsa-miR-6876-5p, hsa-miR-3175, hsa-miR-5693, hsa-miR-129-5p, hsa-miR-19b-3p, hsa-miR-4748, hsa-miR-8084, hsa-miR-6738-5p, hsa-miR-335-5p, hsa-miR-26a-5p,
hsa-miR-383-5p, hsa-miR-4533, hsa-miR-3924, hsa-miR-5189-5p, hsa-miR-548c-5p, hsa-miR-29c-3p, hsa-miR-874-3p, hsa-miR-619-5p, hsa-miR-329-5p, hsa-miR-6813-3p, hsa-miR-6127, hsa-miR-4678, hsa-miR-7160-5p, hsa-miR-379-5p, hsa-miR-4737, hsa-miR-548aw, hsa-miR-4640-5p, hsa-miR-6740-3p, hsa-miR-6737-5p, hsa-miR-130b-3p, hsa-miR-129-1-3p, hsa-miR-378h, hsa-miR-216a-3p, hsa-miR-3189-3p, hsa-miR-4795-3p,
hsa-miR-3161, hsa-miR-1199-3p, hsa-miR-545-3p, hsa-miR-3173-5p, hsa-miR-6870-3p, hsa-miR-342-5p, hsa-miR-7154-3p, hsa-miR-4768-3p, hsa-miR-221-3p, hsa-miR-145-5p, hsa-miR-422a, hsa-miR-548ad-5p, hsa-miR-6768-3p, hsa-miR-940, hsa-miR-4742-5p, hsa-miR-323b-3p, hsa-miR-558, hsa-miR-876-5p, hsa-miR-4279, hsa-miR-5582-3p, hsa-miR-6762-3p, hsa-miR-3178, hsa-miR-6890-3p, hsa-miR-431-5p, hsa-miR-455-5p,
hsa-miR-3195, hsa-miR-660-3p, hsa-miR-3973, hsa-miR-197-3p, hsa-miR-518f-5p, hsa-miR-520c-5p, hsa-miR-548av-5p, hsa-miR-128-2-5p, hsa-miR-1914-3p, hsa-miR-4454, hsa-miR-5584-5p, hsa-miR-98-5p, hsa-miR-6818-5p, hsa-miR-548i, hsa-miR-153-5p, hsa-miR-4637, hsa-miR-1-5p, hsa-miR-548ak, hsa-miR-3609, hsa-miR-505-3p, hsa-miR-4477b, hsa-miR-503-5p, hsa-let-7c-3p, hsa-miR-6779-5p, hsa-miR-3934-3p,
hsa-miR-6506-3p, hsa-miR-3149, hsa-miR-3682-3p, hsa-miR-1293, hsa-miR-219a-1-3p, hsa-miR-1827, hsa-miR-4643, hsa-miR-6873-5p, hsa-miR-454-5p, hsa-miR-6883-5p, hsa-miR-8062, hsa-miR-6770-5p, hsa-miR-484, hsa-miR-6808-5p, hsa-miR-1185-1-3p, hsa-miR-6499-5p, hsa-miR-494-3p, hsa-miR-6889-5p, hsa-miR-99a-5p, hsa-miR-7155-3p, hsa-miR-3144-3p, hsa-miR-485-3p, hsa-miR-4451, hsa-miR-6884-5p, hsa-miR-219a-2-3p,
hsa-miR-135a-3p, hsa-miR-454-3p, hsa-miR-30a-5p, hsa-miR-222-3p, hsa-miR-1253, hsa-miR-302b-3p, hsa-miR-4745-5p, hsa-miR-210-3p, hsa-miR-6795-5p, hsa-miR-16-5p, hsa-let-7g-5p, hsa-miR-223-5p, hsa-miR-27a-5p, hsa-miR-6747-3p, hsa-miR-373-3p, hsa-miR-92a-3p, hsa-miR-548ar-5p, hsa-miR-1976, hsa-miR-5696, hsa-miR-630, hsa-miR-181b-5p, hsa-miR-6752-3p, hsa-miR-423-3p, hsa-miR-6799-5p, hsa-miR-6880-3p,
hsa-miR-6819-5p, hsa-miR-5583-3p, hsa-miR-7851-3p, hsa-miR-4747-3p, hsa-miR-548b-5p, hsa-miR-744-3p, hsa-miR-4728-5p, hsa-miR-892c-5p, hsa-miR-6796-3p, hsa-miR-1301-3p, hsa-miR-766-3p, hsa-miR-6840-5p, hsa-miR-6870-5p, hsa-miR-671-5p, hsa-miR-2115-5p, hsa-miR-6825-5p, hsa-miR-181d-5p, hsa-miR-3689a-3p, hsa-miR-4781-3p, hsa-miR-6762-5p, hsa-miR-6516-5p, hsa-miR-6729-5p, hsa-miR-548f-5p, hsa-miR-4692, hsa-miR-3941,
hsa-miR-6777-5p, hsa-miR-18a-3p, hsa-miR-548as-3p, hsa-miR-6857-3p, hsa-miR-3153, hsa-miR-6863, hsa-miR-519a-3p, hsa-miR-6507-5p, hsa-miR-4500, hsa-miR-6821-3p, hsa-miR-1538, hsa-miR-525-5p, hsa-miR-4717-3p, hsa-miR-6760-3p, hsa-miR-6736-3p, hsa-miR-223-3p, hsa-miR-548l, hsa-miR-1182, hsa-miR-4633-3p, hsa-miR-938, hsa-miR-6779-3p, hsa-miR-3150b-3p, hsa-miR-5194, hsa-miR-491-5p, hsa-miR-101-3p,
hsa-miR-548d-3p, hsa-miR-8070, hsa-miR-218-2-3p, hsa-miR-548as-5p, hsa-miR-4278, hsa-miR-4729, hsa-miR-338-5p, hsa-miR-4651, hsa-miR-186-3p, hsa-miR-6764-5p, hsa-miR-24-3p, hsa-miR-6130, hsa-miR-1305, hsa-miR-30d-5p, hsa-miR-508-5p, hsa-miR-3913-5p, hsa-miR-487b-5p, hsa-miR-455-3p, hsa-miR-141-5p, hsa-miR-6758-5p, hsa-miR-615-3p, hsa-miR-548h-3p, hsa-miR-1248, hsa-miR-4484, hsa-miR-3128,
hsa-miR-371b-3p, hsa-miR-548a-3p, hsa-miR-3925-5p, hsa-miR-300, hsa-miR-6838-5p, hsa-miR-4755-5p, hsa-miR-3916, hsa-miR-15b-5p, hsa-miR-6858-5p, hsa-miR-4769-3p, hsa-miR-4757-3p, hsa-miR-518d-5p, hsa-miR-764, hsa-miR-571, hsa-miR-5587-5p, hsa-miR-514b-5p, hsa-miR-6760-5p, hsa-miR-4510, hsa-miR-340-5p, hsa-miR-6894-5p, hsa-miR-6750-5p, hsa-miR-5580-3p, hsa-miR-29b-1-5p, hsa-miR-185-5p, hsa-miR-203a-3p,
hsa-miR-636, hsa-miR-27b-3p, hsa-miR-5706, hsa-miR-346, hsa-miR-4439, hsa-miR-34c-5p, hsa-miR-6734-5p, hsa-miR-4649-5p, hsa-miR-6789-5p, hsa-miR-183-5p, hsa-miR-450a-1-3p, hsa-miR-4635, hsa-miR-365a-5p, hsa-miR-19a-3p, hsa-miR-181a-5p, hsa-miR-1233-3p, hsa-miR-548ar-3p, hsa-miR-302d-3p, hsa-miR-539-3p, hsa-miR-98-3p, hsa-miR-374a-5p, hsa-miR-6776-3p, hsa-miR-4483, hsa-miR-2277-5p, hsa-miR-7151-3p,
hsa-miR-1185-2-3p, hsa-miR-202-5p, hsa-miR-4262, hsa-miR-410-3p, hsa-miR-196b-5p, hsa-miR-1910-3p, hsa-miR-5689, hsa-miR-548bb-5p, hsa-miR-6128, hsa-miR-3928-3p, hsa-miR-6821-5p, hsa-miR-3167, hsa-miR-337-3p, hsa-miR-6888-5p, hsa-miR-548ap-5p, hsa-miR-512-5p, hsa-miR-100-5p, hsa-miR-4537, hsa-miR-4722-3p, hsa-miR-1290, hsa-miR-548an, hsa-miR-585-5p, hsa-miR-493-5p, hsa-miR-6512-3p, hsa-miR-769-3p,
hsa-miR-26b-5p, hsa-miR-4695-5p, hsa-miR-6848-5p, hsa-miR-4696, hsa-miR-520c-3p, hsa-miR-133a-5p, hsa-miR-3176, hsa-miR-320a-3p, hsa-miR-6785-5p, hsa-miR-3155b, hsa-miR-34a-5p, hsa-miR-493-3p, hsa-miR-130a-3p, hsa-miR-4284, hsa-miR-30b-3p, hsa-miR-4306, hsa-miR-548t-5p, hsa-miR-4660, hsa-miR-3940-3p, hsa-miR-1304-3p, hsa-miR-520a-3p, hsa-miR-548ab, hsa-miR-4789-5p, hsa-miR-221-5p, hsa-miR-8066,
hsa-miR-7112-3p, hsa-miR-548c-3p, hsa-miR-4427, hsa-miR-4644, hsa-miR-7158-3p, hsa-miR-9-3p, hsa-miR-513c-5p, hsa-miR-548w, hsa-miR-4687-5p, hsa-miR-520f-3p, hsa-miR-5585-3p, hsa-miR-4433a-3p, hsa-miR-5692a, hsa-miR-8079, hsa-miR-6739-5p, hsa-miR-6513-5p, hsa-miR-4524b-3p, hsa-miR-5088-3p, hsa-miR-4514, hsa-miR-7106-5p, hsa-miR-4269, hsa-miR-582-3p, hsa-miR-548az-3p, hsa-miR-3617-3p, hsa-miR-203b-3p,
hsa-miR-6891-5p, hsa-miR-1296-5p, hsa-miR-4446-5p, hsa-miR-3529-5p, hsa-miR-608, hsa-miR-543, hsa-miR-216b-5p, hsa-miR-765, hsa-miR-3922-3p, hsa-miR-21-3p, hsa-miR-4638-3p, hsa-miR-3194-3p, hsa-miR-6888-3p, hsa-miR-544a, hsa-miR-526b-5p, hsa-let-7b-5p, hsa-miR-519d-3p, hsa-miR-7-5p, hsa-miR-1295b-3p, hsa-miR-6511a-5p, hsa-miR-7856-5p, hsa-miR-4458, hsa-miR-3666, hsa-miR-8054, hsa-miR-3123,
hsa-miR-6874-5p, hsa-miR-92b-3p, hsa-miR-3929, hsa-miR-526a-5p, hsa-miR-5196-5p, hsa-miR-219b-3p, hsa-miR-148a-3p, hsa-miR-3689b-3p, hsa-miR-5197-5p, hsa-miR-6129, hsa-miR-1255a, hsa-miR-6715b-5p, hsa-miR-23a-5p, hsa-miR-6809-3p, hsa-miR-657, hsa-miR-4271, hsa-miR-331-5p, hsa-miR-1225-5p, hsa-miR-3613-5p, hsa-miR-6088, hsa-miR-193b-3p, hsa-miR-3120-5p, hsa-miR-4684-5p, hsa-miR-6771-5p, hsa-miR-519a-5p,
hsa-miR-301b-3p, hsa-miR-34b-5p, hsa-miR-4753-3p, hsa-miR-4722-5p, hsa-miR-522-5p, hsa-miR-27b-5p, hsa-miR-592, hsa-miR-3692-3p, hsa-miR-548az-5p, hsa-miR-4536-5p, hsa-miR-4670-3p, hsa-miR-122b-3p, hsa-miR-624-3p, hsa-miR-6785-3p, hsa-miR-4658, hsa-miR-142-5p, hsa-miR-3613-3p, hsa-miR-2115-3p, hsa-miR-6893-5p, hsa-miR-532-5p, hsa-miR-4639-3p, hsa-miR-510-3p, hsa-miR-758-5p, hsa-miR-1324, hsa-miR-517-5p,
hsa-miR-6506-5p, hsa-miR-342-3p, hsa-miR-130b-5p, hsa-miR-4438, hsa-miR-6778-5p, hsa-miR-4263, hsa-miR-2682-5p, hsa-miR-1208, hsa-miR-642a-5p, hsa-miR-6805-5p, hsa-miR-3622a-5p, hsa-miR-548bb-3p, hsa-miR-769-5p, hsa-miR-6512-5p, hsa-miR-6733-5p, hsa-miR-7847-3p, hsa-miR-3620-3p, hsa-miR-1323, hsa-miR-4314, hsa-miR-1281, hsa-miR-4487, hsa-miR-4479, hsa-miR-6731-5p, hsa-miR-5047, hsa-miR-377-5p,
hsa-miR-548aj-5p, hsa-miR-6834-5p, hsa-miR-584-5p, hsa-miR-3160-5p, hsa-miR-149-5p, hsa-miR-2467-3p, hsa-miR-218-5p, hsa-miR-4712-3p, hsa-miR-1226-3p, hsa-miR-106a-3p, hsa-miR-1-3p, hsa-miR-205-5p, hsa-miR-3155a, hsa-miR-18a-5p, hsa-miR-6769b-5p, hsa-miR-302b-5p, hsa-miR-202-3p, hsa-miR-604, hsa-miR-5093, hsa-miR-4311, hsa-miR-548k, hsa-let-7e-5p, hsa-miR-149-3p, hsa-miR-554, hsa-miR-6790-3p,
hsa-miR-1225-3p, hsa-miR-4496, hsa-miR-935, hsa-miR-6845-5p, hsa-miR-7162-3p, hsa-miR-376c-3p, hsa-miR-192-5p, hsa-miR-548h-5p, hsa-miR-378a-3p, hsa-miR-4758-5p, hsa-miR-302c-3p, hsa-miR-516b-5p, hsa-miR-369-3p, hsa-miR-5197-3p, hsa-miR-365b-5p, hsa-miR-1247-3p, hsa-miR-6780a-5p, hsa-miR-3173-3p, hsa-miR-3689c, hsa-miR-125b-5p, hsa-miR-520b-3p, hsa-miR-122-5p, hsa-miR-6722-5p, hsa-miR-7-2-3p, hsa-let-7a-3p,
hsa-miR-548e-3p, hsa-miR-4423-3p, hsa-miR-520g-5p, hsa-miR-2110, hsa-miR-378b, hsa-miR-4793-3p, hsa-miR-924, hsa-miR-548ah-5p, hsa-miR-2909, hsa-miR-2467-5p, hsa-miR-6849-3p, hsa-miR-138-1-3p, hsa-miR-7854-3p, hsa-miR-224-5p, hsa-miR-4323, hsa-miR-4706, hsa-miR-6073, hsa-miR-887-5p, hsa-miR-552-5p, hsa-miR-4666a-5p, hsa-miR-7976, hsa-miR-6846-5p, hsa-miR-3665, hsa-miR-378i, hsa-miR-519c-5p,
hsa-miR-1229-3p, hsa-miR-4745-3p, hsa-miR-21-5p, hsa-miR-383-3p, hsa-miR-339-5p, hsa-miR-3064-5p, hsa-miR-2276-3p, hsa-miR-29b-2-5p, hsa-miR-215-5p, hsa-miR-331-3p, hsa-miR-335-3p, hsa-miR-378c, hsa-miR-5089-5p, hsa-miR-4775, hsa-miR-4709-5p, hsa-miR-378a-5p, hsa-miR-139-3p, hsa-miR-491-3p, hsa-miR-381-3p, hsa-miR-93-5p, hsa-miR-4475, hsa-miR-128-3p, hsa-miR-520a-5p, hsa-miR-582-5p, hsa-miR-6787-3p,
hsa-miR-466, hsa-miR-301a-3p, hsa-miR-3158-3p, hsa-miR-1207-5p, hsa-miR-5088-5p, hsa-miR-6789-3p, hsa-miR-4261, hsa-miR-2681-5p, hsa-miR-7977, hsa-miR-1226-5p, hsa-miR-6780b-5p, hsa-miR-1246, hsa-miR-432-5p, hsa-miR-619-3p, hsa-miR-580-3p, hsa-miR-6509-3p, hsa-miR-4476, hsa-miR-6830-3p, hsa-miR-523-5p, hsa-miR-6788-5p, hsa-miR-520h, hsa-miR-4768-5p, hsa-miR-877-3p, hsa-miR-3160-3p, hsa-miR-1296-3p,
hsa-miR-544b, hsa-miR-6855-3p, hsa-miR-500b-3p, hsa-miR-8073, hsa-miR-4758-3p, hsa-miR-1206, hsa-miR-27a-3p, hsa-miR-4294, hsa-miR-138-5p, hsa-miR-559, hsa-miR-125a-3p, hsa-miR-4789-3p, hsa-miR-3157-3p, hsa-miR-4275, hsa-miR-890, hsa-miR-326, hsa-miR-378d, hsa-miR-6757-5p, hsa-miR-6872-3p, hsa-miR-4481, hsa-miR-1909-5p, hsa-miR-519c-3p, hsa-miR-3125, hsa-miR-509-3p, hsa-miR-519b-5p,
hsa-miR-4522, hsa-miR-504-3p, hsa-miR-378e, hsa-miR-186-5p, hsa-miR-128-1-5p, hsa-miR-3976, hsa-miR-5588-3p, hsa-miR-4735-5p, hsa-miR-4517, hsa-miR-20a-5p, hsa-miR-6794-3p, hsa-miR-4683, hsa-miR-6824-5p, hsa-miR-155-5p, hsa-miR-4485-5p, hsa-miR-3192-5p, hsa-miR-3605-5p, hsa-miR-361-5p, hsa-miR-200c-3p, hsa-miR-1299, hsa-miR-23b-5p, hsa-miR-3187-5p, hsa-miR-4721, hsa-miR-25-3p, hsa-miR-6859-5p,
hsa-miR-7-1-3p, hsa-miR-7113-5p, hsa-miR-5590-3p, hsa-miR-99a-3p, hsa-miR-4310, hsa-miR-3660, hsa-miR-329-3p, hsa-miR-3664-5p, hsa-miR-6510-3p, hsa-miR-99b-3p, hsa-miR-106b-3p, hsa-miR-4799-5p, hsa-miR-6867-5p, hsa-miR-30e-5p, hsa-miR-6840-3p, hsa-miR-302e, hsa-miR-548au-5p, hsa-miR-520g-3p, hsa-miR-5006-3p, hsa-miR-506-5p, hsa-miR-6817-5p, hsa-miR-6809-5p, hsa-miR-23a-3p, hsa-miR-1273h-5p, hsa-miR-1245a,
hsa-miR-3136-5p, hsa-miR-324-3p, hsa-miR-661, hsa-miR-577, hsa-miR-892b, hsa-miR-4761-5p, hsa-miR-15a-5p, hsa-miR-450a-5p, hsa-miR-1279, hsa-miR-374b-3p, hsa-miR-548v, hsa-miR-1322, hsa-let-7f-5p, hsa-miR-146b-3p, hsa-let-7i-5p, hsa-miR-18b-3p, hsa-miR-4689, hsa-miR-4495, hsa-miR-6748-5p, hsa-miR-206, hsa-miR-6133, hsa-miR-93-3p, hsa-miR-5091, hsa-miR-6504-3p, hsa-miR-1252-3p,
hsa-miR-6778-3p, hsa-miR-518e-5p, hsa-miR-892a, hsa-miR-3907, hsa-miR-412-5p, hsa-miR-6079, hsa-miR-6799-3p, hsa-miR-873-3p, hsa-miR-4770, hsa-miR-423-5p, hsa-miR-4723-5p, hsa-miR-6499-3p, hsa-miR-586, hsa-miR-375-3p, hsa-miR-6833-3p, hsa-miR-6790-5p, hsa-miR-663a, hsa-miR-320b, hsa-miR-6131, hsa-miR-490-3p, hsa-miR-623, hsa-miR-5682, hsa-miR-497-5p, hsa-miR-3681-3p, hsa-miR-3927-5p,
hsa-miR-181a-3p, hsa-miR-30c-5p, hsa-miR-4790-3p, hsa-miR-1306-5p, hsa-miR-3934-5p, hsa-miR-424-5p, hsa-miR-568, hsa-miR-204-3p, hsa-miR-6860, hsa-miR-4662a-5p, hsa-miR-3652, hsa-miR-181c-5p, hsa-miR-6856-5p, hsa-miR-103a-3p, hsa-miR-6730-5p, hsa-miR-4528, hsa-miR-6791-3p, hsa-miR-4735-3p, hsa-miR-106b-5p, hsa-miR-6812-5p, hsa-miR-4747-5p, hsa-miR-31-5p, hsa-miR-6720-5p, hsa-miR-34b-3p, hsa-miR-646,
hsa-miR-323a-3p, hsa-miR-4726-5p, hsa-miR-6742-3p, hsa-miR-6727-3p, hsa-miR-6871-3p, hsa-miR-6822-5p, hsa-miR-5001-3p, hsa-miR-4257, hsa-miR-4526, hsa-miR-6742-5p, hsa-miR-1197, hsa-miR-650, hsa-let-7f-2-3p, hsa-miR-4252, hsa-miR-3120-3p, hsa-miR-3135b, hsa-miR-6776-5p, hsa-miR-6501-5p, hsa-miR-593-5p, hsa-miR-647, hsa-miR-4784, hsa-miR-4749-5p, hsa-miR-1303, hsa-miR-4486, hsa-miR-5007-3p,
hsa-miR-4725-3p, hsa-miR-6077, hsa-miR-4727-5p, hsa-miR-3121-3p, hsa-miR-1252-5p, hsa-miR-6887-5p, hsa-miR-3679-3p, hsa-miR-548d-5p, hsa-miR-548n, hsa-miR-362-3p, hsa-miR-20b-5p, hsa-miR-1251-5p, hsa-miR-29a-3p, hsa-miR-597-5p, hsa-miR-6886-3p, hsa-miR-767-5p, hsa-miR-651-3p, hsa-miR-324-5p, hsa-miR-7157-5p, hsa-miR-939-3p, hsa-miR-101-5p, hsa-miR-3124-3p, hsa-miR-4464, hsa-miR-6836-3p, hsa-miR-4726-3p,
hsa-miR-6883-3p, hsa-miR-4664-5p, hsa-miR-6134, hsa-miR-5092, hsa-miR-302a-3p, hsa-miR-3615, hsa-miR-548ac, hsa-miR-6871-5p, hsa-miR-665, hsa-miR-1237-5p, hsa-miR-6500-5p, hsa-miR-511-5p, hsa-miR-4733-3p, hsa-miR-1539, hsa-miR-4423-5p, hsa-miR-5590-5p, hsa-miR-3136-3p, hsa-miR-548ae-5p, hsa-miR-6884-3p, hsa-miR-106a-5p, hsa-miR-144-3p, hsa-miR-302d-5p, hsa-miR-30c-1-3p, hsa-miR-6869-5p, hsa-miR-216a-5p,
hsa-miR-555, hsa-miR-652-3p, hsa-miR-744-5p, hsa-miR-6746-5p, hsa-miR-421, hsa-miR-6829-3p, hsa-miR-541-3p, hsa-miR-4430, hsa-miR-29b-3p, hsa-miR-6842-3p, hsa-miR-4646-5p, hsa-miR-17-5p, hsa-miR-22-3p, hsa-miR-4258, hsa-miR-4524a-3p, hsa-miR-30c-2-3p, hsa-miR-187-5p, hsa-miR-3612, hsa-miR-5698, hsa-miR-3180-5p, hsa-miR-1229-5p, hsa-miR-6086, hsa-miR-1285-3p, hsa-miR-4305, hsa-miR-708-5p,
hsa-miR-302f, hsa-miR-1468-3p, hsa-miR-143-5p, hsa-miR-3185, hsa-miR-1200, hsa-miR-4782-5p, hsa-miR-18b-5p, hsa-miR-1238-5p, hsa-miR-4744, hsa-miR-9500, hsa-miR-3122, hsa-miR-4650-3p, hsa-miR-545-5p, hsa-miR-2277-3p, hsa-miR-1277-5p, hsa-miR-30b-5p, hsa-miR-3944-5p, hsa-miR-888-3p, hsa-miR-572, hsa-miR-519b-3p, hsa-miR-1292-5p, hsa-let-7c-5p, hsa-miR-429, hsa-let-7b-3p, hsa-miR-548z,
hsa-miR-212-5p, hsa-miR-378f, hsa-miR-520d-3p, hsa-miR-4796-3p, hsa-miR-3606-5p, hsa-miR-548x-5p, hsa-miR-377-3p
